Organism: Mus musculus
Source: miEAA, NPInter mature

microRNAs (1):
mmu-miR-136-5p

microRNA set: NONMMUG032166
